Organism: Homo sapiens
Source: Harmonizome
curated annotations of genes with cellular components

## monomeric IgA immunoglobulin complex
A protein complex composed of two identical immunoglobulin heavy chains of an IgA isotype and two identical immunoglobulin light chains, held together by disulfide bonds, and present in the extracellular space, in mucosal areas or other tissues, or circulating in the blood or lymph. (Gene Ontology, GO_0071748)
Genes: JCHAIN

## endodeoxyribonuclease complex
Genes: EME1, EME2, MUS81, RAG1, SLX4

## clathrin-sculpted monoamine transport vesicle
A clathrin-sculpted lipid bilayer membrane-enclosed vesicle after clathrin release and containing monoamines. (Gene Ontology, GO_0070081)
Genes: RAB3A, SLC18A1, SLC18A2, SYT1, VAMP2

## photoreceptor cell cilium
Genes: ATP1A4, PEX6, USH1G

## extrinsic component of omegasome membrane
The component of the omegasome membrane consisting of gene products and protein complexes that are loosely bound to one of its surfaces, but not integrated into the hydrophobic region. (Gene Ontology, GO_0097629)
Genes: ATG14, ZFYVE1

## box C/D RNP complex
Genes: FBL, FBLL1, NOP56, NOP58, RRP9, SNU13

## Kv4.3-KChIP1 channel complex
Genes: KCND3, KCNIP1

## growth cone filopodium
Genes: FMR1

## rod photoreceptor disc membrane
Genes: ABCA4

## U6atac snRNP
A ribonucleoprotein complex that contains small nuclear RNA U6atac. (Gene Ontology, GO_0005691)
Genes: SART3

## U4atac/U6atac snRNP
A ribonucleoprotein complex that contains base-paired U4atac and U6atac small nuclear RNAs. (Gene Ontology, GO_0071002)
Genes: SART3

## hippocampal mossy fiber
Genes: MAP1B, SLC4A8

## podocyte foot
Genes: SLC43A1

## MHC class Ib protein complex
A transmembrane protein complex composed of a MHC class Ib alpha chain and, in most cases, an invariant beta2-microglobin chain, and with or without a bound peptide or lipid antigen. Class Ib here refers to non-classical class I molecules, such as those of the CD1 or HLA-E gene families. (Gene Ontology, GO_0032398)
Genes: HLA-E, HLA-F

## interleukin-18 receptor complex
A protein complex that binds interleukin-18; comprises an alpha and a beta subunit. (Gene Ontology, GO_0045092)
Genes: IL18R1, IL18RAP

## amylin receptor complex
Genes: CALCR, RAMP3

## Golgi cis cisterna membrane
Genes: NSG2, SLC30A5, SLC30A7

## amino acid transport complex
Genes: SLC3A2, SLC7A5

## cytolytic granule lumen
Genes: GZMB, ZNF395

## Lewy neurite
Elongated neuronal process, often with side branches and more than one branching point, described in brains of patients with Parkinson's disease. Lewy neurites stain positively for ubiquitin in brainstem and forebrain regions affected in Parkinson's disease. (Gene Ontology, GO_0097462)
Genes: FBXO7

## nuclear cap binding complex
A conserved heterodimeric protein complex that binds to the 5' terminal cap structure m7G(5')ppp(5')N of nascent eukaryotic RNA polymerase II transcripts such as pre-mRNA and U snRNA. The consists of proteins known as CBP20 and CBP80, binds to cap structures in the nucleus, and is involved in pre-mRNA splicing, 3'-end formation, and RNA nuclear export. (Gene Ontology, GO_0005846)
Genes: NCBP1, NCBP2, NCBP2L, NCBP3

## classical Lewy body
Cytoplasmic inclusion, 5 to 15 micrometers in diameter, with a dense core surrounded by a halo of 10 to 20 nm wide radially oriented alpha-synuclein fibrils. (Gene Ontology, GO_0097414)
Genes: FBXO7

## Wnt-Frizzled-LRP5/6 complex
Genes: LRP5, LRP6, WNT3A

## galectin complex
Genes: LGALS1, LGALS3

## molybdopterin synthase complex
A protein complex that possesses molybdopterin synthase activity. In E. coli, the complex is a heterotetramer consisting of two MoaD and two MoaE subunits. (Gene Ontology, GO_0019008)
Genes: MOCS2

## clathrin-sculpted acetylcholine transport vesicle
A clathrin-sculpted lipid bilayer membrane-enclosed vesicle after clathrin release and containing acetylcholine. (Gene Ontology, GO_0060200)
Genes: RAB3A, SLC18A3, SYT1

## symmetric, GABA-ergic, inhibitory synapse
Genes: NLGN2, NLGN3, NLGN4X, NLGN4Y

## sex chromatin
Chromatin that is part of a sex chromosome. (Gene Ontology, GO_0001739)
Genes: MACROH2A1

## extrinsic component of endosome membrane
The component of an endosome membrane consisting of gene products and protein complexes that are loosely bound to one of its surfaces, but not integrated into the hydrophobic region. (Gene Ontology, GO_0031313)
Genes: SNX10

## glycine-gated chloride channel complex
A protein complex that forms a transmembrane channel through which chloride ions may pass in response to glycine binding to the channel complex or one of its constituent parts. (Gene Ontology, GO_0016935)
Genes: GLRA3, GLRB


Collection: GO Cellular Component Annotations 2025
